Organism: Homo sapiens
Source: ChEA3 tissue library, skin
Content: genes co-expressed with the factor in samples of this tissue

Co-expressed genes (300):
PDCD4, PCMTD1, RAB14, TRA2A, ZNF273, CLDN8, ANKRD46, OTUD1, SIAH1, ZC2HC1A, PPP4R3A, RAB6A, HIPK1, CH507-9B2.9, PPP1R2, RAB1A, ID4, CLINT1, CD9, GATM, MAP4K5, GIPC2, CCDC152, NPY1R, RP11-569G9.7,
BTC, CD1A, GCH1, TSPAN13, AADACL2, TFAP2C, PANK1, PHYHIPL, MEAF6, XK, PPP6C, CPEB2, RIOX2, BCL11B, NAP1L2, CA13, MRFAP1L1, ZFAND6, CLPX, PRRC1, PLEKHF2, CLCN3, GABARAPL2, H3-3A, YTHDC1,
GLCCI1, KMT2E, LRRC1, TRIT1, POLR2M, NAB1, NPTN, C11orf71, P2RY1, ARHGEF35, MAT2B, OARD1, PREPL, SPAG16, CD1E, KIF21A, CLEC2A, H3-3B, YTHDF2, RP11-35D5.4, VPS36, MKRN1, CDC37L1, ZRANB2, FAM135A,
ZBTB18, FBXW7, SH3BP2, NDUFA5, TMPRSS11GP, VBP1, LSM14A, TNFRSF13C, AC025335.1, HAL, RNF149, KLRF2, SLC19A2, CLDND1, TMEM168, AXIN2, NEBL, SLC22A5, MAF, CTD-2287O16.1, PAQR3, CNTD1, ENDOU, SRSF2, AFTPH,
MPP7, RALA, USP6, SRRM1, MTHFD2L, FBXO3, GLTP, RAB3D, RERGL, LDLRAD3, SLC22A3, SRGAP2C, TTC32, SMNDC1, OTUD7A, PCDHB4, CPEB3, MMD, TUSC1, TPRG1, ANGPTL5, YPEL2, BPIFC, ZNF677, MYB,
YTHDC2, ZNF550, NDFIP2, PPP1R14C, GJA1, PLEKHA1, P2RY14, KLF5, CNTNAP3B, C2orf69, PSMD5, NMNAT3, CDC42SE2, EGLN1, ZBTB43, IL33, MBTD1, RMND5A, NHLH2, TMEM9B, UBE2E2, RPL23, CHPT1, PPM1B, MTND5P26,
ACADL, SLC15A1, SLC28A3, CTD-2290C23.1, STK24, CCL15-CCL14, GAN, ANKRD62P1, RCOR3, ARGLU1, RTN1, ARHGAP12, FAM153A, GNAI1, MYLK4, REEP1, EEF1AKMT2, CLDN16, FAM153B, AP1AR, EIF4E, NIPAL1, ABI1, SMIM14, PRKAA1,
RETREG1, SLC49A4, CMPK1, PPP3CB, MOB1B, LEPR, ETV3, GRIP1, FAM76B, RALYL, ALG13, TNFRSF19, PEX11B, YTHDF1, N4BP2L1, UBE4B, KLRA1P, MYO6, COIL, SS18L1, CUL4A, SMIM13, HECA, ZBTB6, FOXQ1,
RAB11A, DLG2, CDX4, IQANK1, TANC1, TET3, RWDD4, SHTN1, GCA, KLF11, MBIP, CNOT6, L3MBTL4, LMBRD1, REST, GRHL2, BRWD3, WIF1, ISOC1, ZNF548, BMP7, IPMK, TUFT1, ATF1, MTMR11,
LAPTM4A, C5orf15, HNRNPH1, AFF1, BCL11A, RAB40B, ANKRD42, ZNF711, MBNL2, CLIP4, GPBP1L1, OR7E28P, GLB1L3, MAFB, MTATP6P26, KRT77, GALNT1, LRRC75A, TIFA, MAP3K1, SELENOT, AC005251.3, LRIT2, STXBP3, CTNNBIP1,
MAL2, SH3D19, NACA4P, RUNDC3B, CCL14, HYCC2, NHLRC2, TRAPPC6B, UNC5CL, LRATD1, FAM204A, MIER3, C5orf46, PLA2G4D, SERPINB13, VPS26A, TMEM106B, RAB28, AC005351.1, RLIG1, RAB10, ITM2B, TMED2, ITM2A, MREG,
PROM2, FDX1, CTDSPL2, AL928654.7, TAPT1, BCAP29, C1orf210, PTGDR, UBE2B, MANSC1, GOLPH3, SEH1L, ETFBKMT, KDM2B, CILK1, GSTA4, TMEM65, UVSSA, RBMXL1, FEM1B, ATP1B1, NMU, ITPRID2, OBI1, TFAP2A

Transcription factor: IKZF5 (IKAROS family zinc finger 5)
